Gene list: Precursor T Cell Lymphoblastic Leukemia/Lymphoblastic Lymphoma
Species: Homo sapiens
Database: Harmonizome dataset DisGeNET Gene-Disease Associations
Link: https://www.disgenet.org/browser/0/1/0/C1301359
Set type: disease
Association: gene-disease associations curated from genetic association studies
Measurement: genetic association by data aggregation from genome-wide association and other genetic association studies

Genes (20):
- BCR (BCR activator of RhoGEF and GTPase)
- CD1A (CD1a molecule)
- CUX1 (cut like homeobox 1)
- CXCR4 (C-X-C motif chemokine receptor 4)
- FGFR1 (fibroblast growth factor receptor 1)
- FIP1L1 (factor interacting with PAPOLA and CPSF1)
- FLT3 (fms related receptor tyrosine kinase 3)
- GDE1 (glycerophosphodiester phosphodiesterase 1)
- IGF1 (insulin like growth factor 1)
- KIT (KIT proto-oncogene, receptor tyrosine kinase)
- KMT2A (lysine methyltransferase 2A)
- MME (membrane metalloendopeptidase)
- MPO (myeloperoxidase)
- NOTCH1 (notch receptor 1)
- NOTCH3 (notch receptor 3)
- PDGFRA (platelet derived growth factor receptor alpha)
- PSMB5 (proteasome 20S subunit beta 5)
- PTEN (phosphatase and tensin homolog)
- PTPN11 (protein tyrosine phosphatase non-receptor type 11)
- PTPRC (protein tyrosine phosphatase receptor type C)
